# alkalosis

Organism: Mus musculus
Source: Mouse Genome Informatics, Mammalian Phenotype annotations of single-gene genotypes

a pathological condition characterized by a decrease in the hydrogen ion concentration in tissues and in blood; caused by an increase in the concentration of alkaline compounds, or by a decrease in the concentration of acidic compounds or carbon dioxide to the body fluids

Genes whose perturbation gives this phenotype (7):
- Bsnd (barttin CLCNK type accessory beta subunit): Bsnd<tm1Suc>/Bsnd<tm1Suc> PMID:21593186; Bsnd<tm1.1Suc>/Bsnd<tm1.1Suc> PMID:21593186
- Slc12a1 (solute carrier family 12, member 1): Slc12a1<urehr3>/Slc12a1<urehr3> PMID:20219826
- Hif1an (hypoxia-inducible factor 1, alpha subunit inhibitor): Hif1an<tm1.2Rsjo>/Hif1an<tm1.2Rsjo> PMID:20399150
- Stk39 (serine/threonine kinase 39): Stk39<tm1Pawe>/Stk39<tm1Pawe> PMID:28442491
- Scnn1b (sodium channel, nonvoltage-gated 1 beta): Scnn1b<tm1.1Ipt>/Scnn1b<tm1.1Ipt> PMID:10589691
- Clcnkb (chloride channel, voltage-sensitive Kb): Clcnkb<tm1.1Doel>/Clcnkb<tm1.1Doel> PMID:27335120
- Wnk4 (WNK lysine deficient protein kinase 4): Wnk4<tm1Pfi>/Wnk4<tm1Pfi> PMID:22550170

Identifier: MP:0003028
Parent terms: is a abnormal pH regulation
